Set: Drug induction of bile acid pathway
Species: Homo sapiens
Database: Harmonizome dataset WikiPathways Pathways 2024
Link: https://www.wikipathways.org/pathways/WP2289.html
Set type: pathway
Association: protein-pathway associations from curated pathways
Measurement: association by literature curation

Genes (17):
- ABCB1 (ATP binding cassette subfamily B member 1)
- ABCB11 (ATP binding cassette subfamily B member 11)
- ABCC2 (ATP binding cassette subfamily C member 2)
- ABCC3 (ATP binding cassette subfamily C member 3)
- ABCC4 (ATP binding cassette subfamily C member 4 (PEL blood group))
- BAAT (bile acid-CoA:amino acid N-acyltransferase)
- CYP3A4 (cytochrome P450 family 3 subfamily A member 4)
- CYP7A1 (cytochrome P450 family 7 subfamily A member 1)
- NR1H4 (nuclear receptor subfamily 1 group H member 4)
- NR1I2 (nuclear receptor subfamily 1 group I member 2)
- NR1I3 (nuclear receptor subfamily 1 group I member 3)
- SLC10A1 (solute carrier family 10 member 1)
- SLC51A (solute carrier family 51 member A)
- SLC51B (SLC51 subunit beta)
- SLCO1B1 (solute carrier organic anion transporter family member 1B1)
- SULT2A1 (sulfotransferase family 2A member 1)
- VDR (vitamin D receptor)
